Gene list: 16341039-TableS7
Species: Homo sapiens
Database: Harmonizome dataset GeneSigDB Published Gene Signatures
Study: PMID:16341039
Link: http://genesigdb.org/genesigdb/signaturedetail.jsp?signatureId=16341039-TableS7
Set type: PubMedID
Association: gene-PubMedID associations by PubMedID of publication reporting gene signature
Measurement: association by data aggregation

Genes (216):
SLC12A3, BYSL, KDELR3, SEC24A, MYL1, LTF, MRPL28, SNAPC3, AGPS, MBD4, SEC23IP, NSA2, RCOR1, CDH2, KLRC1, MAP3K11, CFHR4, VPS52, CLTB, CFLAR, HNMT, BTN3A3, ATP1B2, HNF4A, PFKFB2,
EFEMP1, SLC35G6, FLNA, DNAJA2, ETV6, ANXA4, CREB1, LSM12, SEC11A, SENP5, S100A2, H4C15, CNTF, ELF2, ARID3A, HNF1B, RALA, IGFBP2, ADGRL2, WAPL, PTPN21, C1QL1, CRYBB2, MEIS2, MELTF,
ADRA1A, RGL2, IFNA16, HTR1B, F5, CDH16, HNF1A, H4C3, BST2, PREP, PAX5, ARPC1B, ZFYVE26, ARHGEF7, HLX, RAD54L, NR2C1, PPP1R16B, TUBGCP4, CD69, MIR9-1HG, KIAA1549L, SS18L1, TRIO, CCNG1,
RPL15, CDK8, CD63, AGPAT2, NXF1, PTGER4, HPGDS, AHNAK2, UPK3BL1, RPL11, DOCK3, SEC22B, VAMP3, UGT2B15, CCNG2, SEC62, CLPP, DAO, PIM2, SLC10A1, ANXA1, VDR, CRKL, DDX17, CD44,
R3HDM2, HYAL2, MAP2K5, RGS16, CFP, FBXO21, CACNA1C, RERE, HNRNPDL, ARK2N, FZR1, FCGR2B, FMO6P, DEFA3, SPHAR, MAP2K1, SNORD54, RGS3, SACS, PCDH9, CCDC6, DMXL1, SPECC1L, RHOG, PSTPIP1,
AKAP17A, PCBP1, LPCAT1, SRSF8, ZKSCAN5, SNORA3A, PAWR, PAN2, GNL1, FKBP2, ABCC1, FETUB, GPC4, NFRKB, MARF1, IZUMO4, BTF3P12, PAX2, CCND1, EEF1E1, HNRNPA1, CCL5, FSCN2, RPS27A, ATF6B,
SNORD58A, CEBPZ, EHBP1, NPR2, SRPK2, NKTR, RNH1, RETSAT, RPS21, COX7A1, TMEM187, USH2A, DEGS1, PI4KAP2, ZFR2, TRIM16L, FMNL1, EIF3I, LEFTY2, KNTC1, MICA, ACOX1, MYB, OPCML, CD2AP,
S100A5, COA1, NPAS3, CADM4, MCC, MPPE1, HPX, MDK, SEPTIN11, EPB41, NECTIN1, TULP3, GAS2, SLC1A3, TREX1, NLGN1, EOLA2, BEAN1, HSPA5, PGK1, DHRS2, PPP2R2A, RFNG, BLVRA, SRSF6,
MALL, SRSF5, HTR2C, GNAT1, RPL4, RFC1, VENTXP7, ATP6AP2, RPS11, CASC3, PPP1R26, PKD2, CRYGD, SLC25A6, GABRB1, SEMA6C
